Organism: Homo sapiens
Source: Enrichr library DisGeNET
Set type: genes associated with a disease
Resource: https://www.disgenet.org

Genes (31):
AIFM1 FOXRED1 MT-ND1 MT-ND2 MT-ND3 MT-ND5 MT-ND6 NDUFA1 NDUFA11 NDUFAF1 NDUFAF2 NDUFAF3 NDUFAF4 NDUFAF5 NDUFAF6 NDUFB10 NDUFB11 NDUFB3 NDUFB9 NDUFS1 NDUFS2 NDUFS3 NDUFS4 NDUFS6 NDUFS7
NDUFS8 NDUFV1 NDUFV2 NUBPL TIMMDC1 TMEM126B

Set: NADH:Q(1) Oxidoreductase deficiency
